Disease: autosomal recessive brain small vessel disease 2B
Species: Caenorhabditis elegans
Database: Alliance of Genome Resources disease annotations
Description: A brain small vessel disease characterized by the onset of neurologic abnormalities in infancy or the first years of life, including global developmental delay, impaired intellectual development with poor or absent speech, seizures, and spastic quadriplegia that has material basis in homozygous or compound heterozygous mutation in the COL4A2 gene on chromosome 13q34.
Identifier: DOID:0061233
Synonyms: BSVD2B
Parent terms: is a autosomal recessive disease; is a brain small vessel disease
Evidence codes: IEA electronic annotation

Associated genes (1):
- let-2 (Collagen alpha-2(IV) chain): implicated via orthology, IEA based on COL4A2 (Hsa)
